# positive regulation of lipid transport (GO:0032370)

Organism: Caenorhabditis elegans
Source: WormEnrichr library Coexpression Predicted GO Biological Process 2018
Set type: genes predicted for the term from their co-expression with genes already linked to it

Genes (149):
avr-15, trp-1, F56F10.1, gpcp-1, daf-5, mrp-1, unc-43, pde-6, unc-10, mgl-2, unc-79, kin-2, camt-1, sma-5, klu-2, Y47G6A.5, sma-10, R07E3.1, ccb-1, pept-1, nlp-14, jph-1, trak-1, frm-3, hif-1,
unc-9, vha-6, Y32F6A.4, pcp-1, cca-1, egl-10, pept-3, cpz-2, bar-1, tmc-1, gar-2, unc-2, mca-2, cab-1, exc-5, kin-29, unc-58, trk-1, ace-2, unc-82, kcc-2, got-1.2, pdfr-1, haf-4, cdka-1,
kin-1, fut-8, tag-180, dop-2, egl-15, ets-4, ptl-1, ras-1, unc-36, ZC190.4, npr-28, rbf-1, bas-1, ncx-4, unc-80, unc-41, unc-49, tpa-1, gtl-1, pat-12, snt-4, lin-14, nep-2, plc-1, sem-4,
egl-19, acl-7, madd-4, twk-17, saeg-1, nkb-1, pde-1, unc-64, soc-2, jnk-1, vha-20, twk-8, lin-2, gbb-1, dlk-1, tom-1, C18B2.5, slo-1, dyn-1, rab-3, unc-7, F10E7.9, snt-5, ida-1, unc-18,
rig-6, qui-1, dyc-1, haf-9, cccp-1, ceh-18, marc-5, unc-104, gpa-7, F21D12.3, clip-1, tax-6, lgc-39, ckr-2, unc-13, mef-2, catp-7, ncr-1, lfe-2, nlp-1, vha-16, unc-14, faah-1, unc-103, fbl-1,
acy-3, tbc-16, nkb-3, abts-3, mlk-1, mec-1, gbb-2, smp-2, atgp-1, sulp-7, pde-4, mans-2, gcy-28, aat-5, lin-18, egl-8, egl-2, slo-2, cha-1, cpna-5, ctsa-3.1, lgc-56, vha-5, dop-5
